Organism: Homo sapiens
Source: miEAA, GO Annotations indirect mature

microRNAs (184):
hsa-miR-6510-3p hsa-miR-1306-5p hsa-miR-421 hsa-miR-767-5p hsa-miR-181d-5p hsa-miR-7854-3p hsa-miR-1247-3p hsa-miR-4784 hsa-miR-3136-3p hsa-miR-93-5p hsa-miR-6512-3p hsa-miR-302f hsa-miR-6746-5p hsa-miR-4722-5p hsa-miR-92a-3p hsa-miR-2467-3p hsa-miR-181c-5p hsa-miR-764 hsa-miR-4496 hsa-miR-4537 hsa-miR-4735-3p hsa-miR-30d-5p hsa-miR-186-3p hsa-miR-19b-3p hsa-miR-6134
hsa-miR-6759-3p hsa-miR-432-5p hsa-miR-485-3p hsa-miR-6858-5p hsa-miR-6884-5p hsa-miR-130b-3p hsa-miR-30b-5p hsa-miR-7151-3p hsa-miR-511-5p hsa-miR-3664-5p hsa-miR-4635 hsa-miR-1827 hsa-miR-1910-3p hsa-miR-6808-5p hsa-miR-335-3p hsa-miR-6720-5p hsa-miR-5584-5p hsa-miR-181a-5p hsa-miR-377-3p hsa-miR-3160-5p hsa-miR-4524b-3p hsa-miR-5093 hsa-miR-6790-3p hsa-miR-376c-3p hsa-miR-4753-3p
hsa-miR-647 hsa-miR-543 hsa-miR-4295 hsa-miR-661 hsa-miR-4438 hsa-miR-4793-3p hsa-miR-129-5p hsa-miR-8070 hsa-miR-572 hsa-miR-223-3p hsa-miR-6888-3p hsa-miR-4454 hsa-miR-7162-3p hsa-miR-6776-5p hsa-miR-130b-5p hsa-miR-766-5p hsa-miR-7702 hsa-miR-4727-5p hsa-miR-4689 hsa-miR-203a-3p hsa-miR-4639-3p hsa-miR-1304-3p hsa-miR-183-5p hsa-miR-6809-3p hsa-miR-5692a
hsa-miR-6511a-5p hsa-miR-508-5p hsa-miR-181b-5p hsa-miR-6893-5p hsa-miR-124-3p hsa-miR-3940-3p hsa-miR-6821-3p hsa-miR-331-3p hsa-miR-192-5p hsa-miR-374a-5p hsa-miR-4433a-3p hsa-miR-6762-3p hsa-miR-7158-3p hsa-miR-1279 hsa-miR-18a-5p hsa-miR-6762-5p hsa-miR-4769-3p hsa-miR-4430 hsa-miR-26b-5p hsa-miR-3666 hsa-miR-4695-5p hsa-miR-30e-5p hsa-miR-940 hsa-miR-219b-3p hsa-miR-6830-3p
hsa-miR-541-3p hsa-miR-4262 hsa-miR-6888-5p hsa-miR-6504-3p hsa-miR-665 hsa-miR-4522 hsa-miR-542-3p hsa-miR-106a-3p hsa-miR-6845-5p hsa-miR-218-5p hsa-miR-1233-3p hsa-miR-504-3p hsa-miR-15b-5p hsa-miR-6833-3p hsa-miR-4747-3p hsa-miR-4478 hsa-miR-7703 hsa-miR-6742-3p hsa-miR-4726-5p hsa-miR-6771-5p hsa-miR-18a-3p hsa-miR-378a-5p hsa-miR-6842-3p hsa-miR-539-3p hsa-miR-4768-3p
hsa-miR-7113-5p hsa-miR-3934-5p hsa-miR-7155-3p hsa-miR-30c-5p hsa-miR-4683 hsa-miR-96-5p hsa-miR-1182 hsa-miR-544a hsa-miR-593-5p hsa-miR-1252-3p hsa-miR-132-3p hsa-miR-301a-3p hsa-miR-4649-3p hsa-miR-4680-5p hsa-miR-454-3p hsa-miR-6817-5p hsa-miR-6840-3p hsa-miR-7160-5p hsa-miR-766-3p hsa-miR-3133 hsa-miR-485-5p hsa-miR-4768-5p hsa-miR-3135b hsa-miR-4261 hsa-miR-604
hsa-miR-3929 hsa-miR-101-5p hsa-miR-203b-3p hsa-miR-1225-3p hsa-miR-1228-5p hsa-miR-26a-5p hsa-miR-5088-3p hsa-miR-5007-3p hsa-miR-4640-5p hsa-miR-215-5p hsa-miR-6849-3p hsa-miR-654-5p hsa-miR-30a-5p hsa-miR-3652 hsa-miR-18b-5p hsa-miR-3612 hsa-miR-5197-5p hsa-miR-125a-3p hsa-miR-3120-5p hsa-miR-101-3p hsa-miR-139-3p hsa-miR-106a-5p hsa-miR-185-5p hsa-miR-130a-3p hsa-miR-4252
hsa-miR-100-5p hsa-miR-650 hsa-miR-3144-3p hsa-miR-3150b-3p hsa-miR-6794-3p hsa-miR-122-5p hsa-miR-23a-3p hsa-miR-1248 hsa-miR-301b-3p

microRNA set: negative regulation of telomere capping (GO:1904354)
